# mitochondrial translational elongation

Organism: Aspergillus nidulans FGSC A4
Source: Gene Ontology annotations
Aspect: biological process
Evidence codes: IBA biological aspect of ancestor; IEA electronic annotation

The successive addition of amino acid residues to a nascent polypeptide chain during protein biosynthesis in a mitochondrion.

Genes annotated directly (2):
- ANIA_01084 (translation elongation factor Tu): involved in, IBA; IEA
- mef1: involved in, IBA; IEA

Identifier: GO:0070125
Synonyms: mitochondrial translation elongation
Parent terms: is a translational elongation; part of mitochondrial translation
